Organism: Mus musculus
Source: singleCellBase
Tissue: Brain

Markers, PMID 29513653 (2):
Ebf1, Isl1

Cell type: Projection neuron, Brain
Papers: Developmental diversification of cortical inhibitory interneurons
